# hsa-miR-376c-3p

Organism: Homo sapiens
Source: DIANA-TarBase v9

Targets supported by 2D-DIGE (13):
ANXA2 APOL2 CAPNS1 CFL1 CKAP4 CTSD ERO1A HPRT1 KRT19 KRT8 LASP1 LMNA MYL3

Targets supported by 2D-DIGE, Western Blot, qPCR (1):
GRB2

Targets supported by HITS-CLIP (284):
ELP1, FGF12, ERBB4, RAP1GAP, ADGRL2, G3BP2, GPN3, MC4R, AMER2, ATRNL1, FHIP1B, PIAS2, MEGF8, SHANK2, PSMD12, RASA2, MOGS, RIMS1, RIC1, PTPN4, SLITRK4, TOGARAM1, PPP3R1, SLC32A1, RNFT2,
CAND1, GPR160, OGT, BCL9L, CAMTA1, ETFA, PLAAT3, NFAT5, HIPK2, PGM2L1, ZNF608, KIF2A, SDC4, TGFBR1, ARNT, AGO3, ARL4A, PKIA, CPA2, TIAM1, MCTS1, PPP6C, SCAMP2, GRK3, SHANK3,
SOX6, TRPC4AP, TSLIG3B, GUCY1A2, PHC3, PRKAR1A, METAP2, PPIP5K2, UTRN, SREBF1, PRKAR2B, MDN1, FSTL5, ATP2B4, SPIN1, KLHL7, CTSB, ENSG00000289503, MAN1A2, PABPC5, ARF3, WDR33, ARK2N, KDM5B, ENSG00000255872,
RND1, SLC38A1, DRP2, RASGRP3, TMEM63B, TSC22D2, ENSG00000272921, TSC2, WFS1, CABLES1, CCNB1, NOVA1, PPWD1, VAPB, MYBPC3, PIANP, PFKM, UBXN7, HBP1, AGAP1, PITPNA, SLC26A2, ITPR1, GLP1R, GRIA2,
UNC5A, VPS35, PUS7L, FRRS1L, PURB, MET, HECTD4, KCTD2, NHLRC3, PCDH11X, SPHKAP, TP53RK, VPS39, MAP1B, TM9SF1, LNX1, SEPTIN2, SMARCA1, HOOK1, CFDP1, PI15, ZFHX3, TMEM106B, KMT5B, SPTSSB,
LIG4, LMLN, HHIP, DLG1, KLHL13, PRPF3, NIT2, PPP4R2, LRP6, MAP4K4, MAPK8IP2, APBB2, ELAPOR2, TMEM131, ENSG00000254692, PCDHB14, B4GALT6, CSRNP3, LRP12, FOXP1, TMF1, KDM3A, PARD3, MAN2A1, FBXO28,
TXLNA, GPN1, ZFYVE26, CELSR2, ACTR10, IGF1R, FCHO2, NDUFA9, ANOS1, IPO7, FAM174A, BTBD7, PRPF40A, SIPA1L1, CACNA2D1, CPEB4, TBCCD1, ITGA6, EPS15, NKX3-2, EFL1, NREP, WDR17, PRKCB, DDX46,
TXNDC5, ABCA8, CTBP1, VDAC1, PTPRG, CLTC, RANGAP1, KANK1, TRIM28, ATXN10, PHF3, ALYREF, ARID1B, TEX264, PAFAH1B1, NR3C1, ARB2A, COPA, HERC1, ENTPD6, BTBD10, NPAS2, EXOSC8, MYLK, SMAD4,
TRMT13, MRPL3, SLC25A3, OPCML, SLC25A40, TRIM37, ZBTB39, TENM2, KLHL18, TOP3A, FAT3, LCOR, PURA, PTDSS1, ALCAM, CAB39, TM9SF4, RABGAP1, STXBP5, TNRC6B, USP45, ANK3, MARCHF6, ARFGEF1, BIRC6,
MAGI1, SVOP, ENSG00000259522, TTN, SORCS3, GLCCI1, ATP6V1A, SNAPIN, SSR3, FGF13, ZNF703, PIAS3, SEC23A, CAP1, CNIH1, USP24, POU6F2, KMT2D, HCN1, ACVR1, PDS5A, NEUROD6, PCID2, DNAJA2, ITFG2,
RLF, GMPS, CELF4, KIF1B, TEAD1, EFEMP1, GNAO1, ATP6V0A1, TENM3, COG5, COL6A3, PPP1R12B, C15orf61, CEP192, UBE2E1, BLOC1S5-TXNDC5, NOL9, FNDC3A, DCAF6, DOCK1, GLG1, U2AF2, CHD3, PAM, ATP5F1B,
ATF6, RAB18, SMC4, PJA2, ENSG00000255639, RORB, PPP2R3A, CDH7, RERE

Targets supported by Microarrays (30):
ASGR1, BPIFB4, CA11, CAPN5, CARTPT, CEMIP2, CNIH3, CYP27C1, DDX25, DIPK2B, FILIP1, GMFG, GPA33, HOXA7, KCP, LARGE1, LINC00511, LINC02915, LOC124906209, LRFN2, LRTM1, MCTP1, MEI1, MSANTD3-TMEFF1, NFAM1,
P2RY12, SCG5, TMEM132E-DT, VNN1, XDH

Targets supported by Microarrays, qPCR (2):
IL1B, MMP9
